# distal tubule development

Organism: Mus musculus
Source: Gene Ontology annotations
Aspect: biological process
Evidence codes: IEP expression pattern; IMP mutant phenotype

The process whose specific outcome is the progression of the distal tubule over time, from its formation to the mature structure. In mammals, the distal tubule is a nephron tubule that begins at the macula densa and extends to the connecting tubule.

Genes annotated directly (3):
- Jag1 (jagged 1): involved in, IEP PMID:15821257
- Tfap2b (transcription factor AP-2 beta): involved in, IMP PMID:12695560
- Notch1 (notch 1): involved in, IEP PMID:15821257

Further genes annotated to more specific terms (9):
- Calb1 (calbindin 1)
- Klhl3 (kelch-like 3)
- Pax2 (paired box 2)
- Pax8 (paired box 8)
- Pkd1 (polycystin 1, transient receptor potential channel interacting)
- Pkd2 (polycystin 2, transient receptor potential cation channel)
- Pou3f3 (POU domain, class 3, transcription factor 3)
- Umod (uromodulin)
- Wnk4 (WNK lysine deficient protein kinase 4)

Identifier: GO:0072017
Parent terms: is a nephron tubule development
Child terms with annotated genes: thick ascending limb development (2); distal convoluted tubule development (5); distal tubule morphogenesis (3); metanephric distal tubule development (7)
